GO term: negative regulation of cell population proliferation
Species: Arabidopsis thaliana
Database: Gene Ontology annotations
Description: Any process that stops, prevents or reduces the rate or extent of cell proliferation.
Identifier: GO:0008285
Synonyms: down regulation of cell proliferation; down-regulation of cell proliferation; downregulation of cell proliferation
Parent terms: is a regulation of cell population proliferation; is a negative regulation of cellular process
Regulates: negatively regulates cell population proliferation
Aspect: biological process
Evidence codes: IDA direct assay; IEA electronic annotation; IGI genetic interaction; IMP mutant phenotype; ISS sequence or structural similarity

Genes annotated directly (20):
- ARF2 (auxin response factor 2): acts upstream of or within, IMP PMID:16339187
- MYB65 (myb domain protein 65): involved in, IMP PMID:20699403
- TCP24 (TEOSINTE BRANCHED 1, cycloidea, and PCF family 24): involved in, IGI with ABAP1 PMID:18818695
- MYB3R-5 (myb domain protein 3r-5): involved in, IMP PMID:26069325
- PK1 (protein-serine kinase 1): involved in, IMP PMID:20683442
- PC-MYB1 (Homeodomain-like protein): involved in, IMP PMID:26069325
- MYB3R-3 (myb domain protein 3r-3): involved in, IMP PMID:26069325
- PAPS1 (poly(A) polymerase 1): acts upstream of or within, IMP PMID:24372773
- BB (RING/U-box superfamily protein): acts upstream of or within, IMP PMID:28003326
- ATH1 (homeobox protein ATH1): acts upstream of or within, IMP PMID:18757555
- MYB36 (myb domain protein 36): involved in, IDA PMID:26371322
- GRF3: acts upstream of or within, IMP PMID:26645252
- RTFL11 (ROTUNDIFOLIA like 11): involved in, ISS
- MYB11 (myb domain protein 11): involved in, IMP PMID:18359753
- MYB33 (myb domain protein 33): involved in, IMP PMID:20699403
- DA1 (DA1): acts upstream of or within, IMP PMID:28003326
- GRF2: acts upstream of or within, IMP PMID:26645252
- ABAP1 (ARMADILLO BTB protein 1): involved in, IMP PMID:18818695
- ROT4 (DVL family protein): involved in, IMP PMID:20826883; IMP PMID:25701405; IEA
- RPD1 (Ubiquitin carboxyl-terminal hydrolase family protein): acts upstream of or within, IMP PMID:16407439

Genes annotated directly: involved in, IEA; ISS (22):
- DVL21 (DVL family protein)
- RTFL1 (ROTUNDIFOLIA like 1)
- RTFL10 (ROTUNDIFOLIA like 10)
- RTFL12 (ROTUNDIFOLIA like 12)
- RTFL13 (ROTUNDIFOLIA like 13)
- RTFL14 (ROTUNDIFOLIA like 14)
- RTFL15 (ROTUNDIFOLIA like 15)
- RTFL16 (ROTUNDIFOLIA like 16)
- RTFL17 (ROTUNDIFOLIA like 17)
- RTFL18 (ROTUNDIFOLIA like 18)
- RTFL19 (ROTUNDIFOLIA like 19)
- RTFL2 (ROTUNDIFOLIA like 2)
- RTFL20 (ROTUNDIFOLIA like 20)
- RTFL21 (ROTUNDIFOLIA like 21)
- RTFL22 (ROTUNDIFOLIA like 22)
- RTFL3 (ROTUNDIFOLIA like 3)
- RTFL4 (ROTUNDIFOLIA like 4)
- RTFL5 (ROTUNDIFOLIA like 5)
- RTFL6 (ROTUNDIFOLIA like 6)
- RTFL7 (ROTUNDIFOLIA like 7)
- RTFL8 (ROTUNDIFOLIA like 8)
- RTFL9 (ROTUNDIFOLIA like 9)
